Gene set: PDE4DIP
Species: Homo sapiens
Database: Harmonizome dataset Pathway Commons Protein-Protein Interactions
Description: phosphodiesterase 4D interacting protein. The protein encoded by this gene serves to anchor phosphodiesterase 4D to the Golgi/centrosome region of the cell. Defects in this gene may be a cause of myeloproliferative disorder (MBD) associated with eosinophilia. Several transcript variants encoding different isoforms have been found for this gene. [provided by RefSeq, Aug 2010] (NCBI Entrez Gene Database, 9659)
Link: http://www.ncbi.nlm.nih.gov/gene/9659
Set type: interacting protein
Association: protein-protein associations from low-throughput or high-throughput protein-protein interaction data
Measurement: association by data aggregation

Genes (123):
HSPA6, AKAP5, PALM2AKAP2, HNRNPDL, TUBB8, PRKAR1B, PRKG1, USO1, MAPRE1, CCT8, RNF2, ADH1B, HSPB1, PRKACB, MAP2, TUBA1A, RPS16, HSP90AB1, CCT2, OSGEP, LDHA, MYBPC2, CDC5L, CALM1, TNIK,
TUBB, RPS13, HNRNPUL1, HNRNPA0, FLNA, RTCB, PRKAR2A, HSP90AA1, FHL1, AKAP9, AKTIP, PKM, PRKACG, CDKN1A, ITSN2, HNRNPR, RPL4, UBE2J2, GSTP1, AKAP11, PRNP, KDM1A, SNCA, LAMTOR3, PRDX1,
GAPDH, TRAF4, TUBB4B, HNF4A, KRT18, VAPA, SMN2, EEF1A1, ELAVL1, GPR161, CCT3, FAM120A, AKAP19, TK1, HNRNPU, VAPB, PIAS4, ACTB, DYNLL1, TRAP1, HSPA8, SYNCRIP, AKAP1, RPS3, NXPE4,
FUS, CDK5RAP2, HSPA1L, IQGAP1, GFI1B, HADH, HNRNPA1, RPS18, FASN, RPS4X, RPL13, CLIP4, MYH9, NME2, AKAP7, UBC, PRKAR1A, PTGR3, RPL18, ILF3, PYGM, ZNF512B, DYRK1A, DCAF7, ALB,
HSPA1B, LDHB, CMBL, PFDN1, TULP3, FES, KRAS, NEK2, DDX1, HNRNPD, IMMT, ARNT2, VIM, CPOX, HSPD1, PYCR2, GADD45G, PDE4D, ANKRD11, RPS2, GCDH, PRKACA, PRKAR2B
